microRNA set: LSM5
Species: Homo sapiens
Database: miEAA, miRTarBase mature

microRNAs (4):
- hsa-miR-16-5p
- hsa-miR-5582-3p
- hsa-miR-578
- hsa-miR-7702
